Gene set: Montefiore syndrome
Species: Homo sapiens
Database: Enrichr library Rare Diseases AutoRIF Gene Lists
Set type: genes associated with a disease
Resource: https://amp.pharm.mssm.edu/geneshot/

Genes (196):
ABO ACE ACR ADAMTS13 ADM ADNP2 AFF4 AFM AHR ANXA2 ANXA5 APOL1 APP ARC ARNT ARX ATR AVP BCL2 BCL6 BCR BDNF C2 C3 C5
C6 C7 CA2 CAD CASP1 CAST CCS CD14 CD19 CD34 CD4 CD40 CD40LG CD44 CD46 CD68 CDKN1A CEL CFD CGA CHAT CNP COMT CRH CRP
CTNS CYP17A1 DBP DOCK8 DYM ECD EDNRB EFS EGFR EP300 ERAS ERBB2 ESR1 EXT1 FBN1 FBXO32 FGF2 FGFR1 FGFR2 FGFR3 FRZB G6PD GALE GFAP GHR
GLI2 GPI GPR83 GRIP1 HAMP HBA1 HDAC3 HLA-A HLA-B HLX HOXD13 HP HPN HRAS HSD17B4 ICAM1 IDE IDH1 IGFBP3 IL6 INS IRF8 JAK2 KCNH2 KIN
KIT KRAS KY LBP LEMD3 LYST MAP1B MECP2 MEN1 MESP1 MKI67 MPL MPO MRAS MSI2 MTOR MUC16 MUM1 MVP MYC MYD88 NF1 NODAL NPHS2 NPS
NRAS NRM NUP107 NUP133 NUP98 OSM PAK1 PALM PCSK9 PEMT PIK3CD PIP PKHD1 PLAUR PNPLA6 POLE POMC PPCS PRKN PRODH PTEN PTGS2 PTS PYCR2 RAI1
RASD1 REN RHO RYR1 RYR2 RYR3 S100B SARS1 SCD SERPINE2 SHBG SHH SHOX SIX3 SLC2A4 SNCA SNCB SNCG SREBF1 SRM TBX1 TF TG TGFB1 TIRAP
TLE5 TLR9 TNF TP53 TPO TRAF5 TRIM63 TRPS1 TSC1 TSC2 TSHR TST TTPA TYK2 UBC VHL VWF WDR73 WT1 ZFPM2 ZIC2
